Organism: Homo sapiens
Source: DSigDB
Evidence: PubChem bioassay activity

Targets (10):
- ATAD5 (ATPase family AAA domain containing 5): Potency 8.1961 uM; Potency 12.99 uM
- ATXN2 (ataxin 2): Potency 17.7828 uM
- CYP1A2 (cytochrome P450 family 1 subfamily A member 2)
- CYP2C9 (cytochrome P450 family 2 subfamily C member 9): Potency 12.5893 uM
- CYP3A4 (cytochrome P450 family 3 subfamily A member 4): Potency 3.1623 uM
- KCNH2 (potassium voltage-gated channel subfamily H member 2): Potency 14.1254 uM
- MDM2 (MDM2 proto-oncogene)
- MDM4 (MDM4 regulator of p53)
- NPSR1 (neuropeptide S receptor 1): Potency 12.5893 uM
- USP1 (ubiquitin specific peptidase 1): Potency 56.2341 uM

Compound: L-162,313
